GO term: fertilization
Species: Canis lupus familiaris
Database: Gene Ontology annotations
Description: The union of gametes of opposite sexes during the process of sexual reproduction to form a zygote. It involves the fusion of the gametic nuclei (karyogamy) and cytoplasm (plasmogamy).
Identifier: GO:0009566
Synonyms: syngamy
Parent terms: is a reproductive process; part of sexual reproduction
Child terms with annotated genes: single fertilization (71)
Aspect: biological process
Evidence codes: IBA biological aspect of ancestor; IEA electronic annotation

Genes annotated directly: involved in, IEA (14):
ACRBP ACTL7A ACTL9 ASTL CATSPER2 LYZL4 MEIOB NELL2 OVCH2 PCSK4 SPACA4 TDRD9 TDRKH TSSK4

Genes annotated directly: involved in, IBA; IEA (7):
A0A8I3MZM4, A0A8I3RV26, LOC102151165, LOC102151636, LOC119876795, LOC486445, SPATA46

Further genes annotated to more specific terms (67):
- A0A8I3MHS7
- A0A8I3N5K8
- A0A8I3NU22
- A0A8I3P6E3
- A0A8I3PRP0
- ABHD2 (abhydrolase domain containing 2, acylglycerol lipase)
- ACR (acrosin)
- ADAM18 (ADAM metallopeptidase domain 18)
- ADAM1A (ADAM metallopeptidase domain 1A)
- ADAM2 (ADAM metallopeptidase domain 2)
- ADCY3 (adenylate cyclase 3)
- CCDC136 (coiled-coil domain containing 136)
- CD9 (CD9 molecule)
- CECR2 (CECR2 histone acetyl-lysine reader)
- DCST1 (DC-STAMP domain containing 1)
- EQTN (equatorin)
- FER1L5 (fer-1 like family member 5)
- FETUB (fetuin B)
- FIMP1 (fertilization-influencing membrane protein 1)
- FREY1 (Frey regulator of sperm-oocyte fusion 1)
- HEXB (hexosaminidase subunit beta)
- IFTAP (intraflagellar transport associated protein)
- IZUMO1 (izumo sperm-oocyte fusion 1)
- IZUMO1R (IZUMO1 receptor, JUNO)
- LOC102156626 (membrane cofactor protein-like)
- LOC119868914 (uncharacterized LOC119868914)
- LOC119875695 (cytochrome P450 11B1, mitochondrial-like)
- LOC119877581 (disintegrin and metalloproteinase domain-containing protein 1a-like)
- LOC475575 (A disintegrin and metallopeptidase domain 3-like)
- LOC476816 (folate receptor beta)
- LOC480492 (lysozyme-like protein 6)
- LOC482849
- LOC607729 (A disintegrin and metallopeptidase domain 3-like)
- LOC609612 (folate receptor alpha)
- MYH9 (myosin heavy chain 9)
- NPR2 (natriuretic peptide receptor 2)
- PLCZ1 (phospholipase C zeta 1)
- PRND (prion like protein doppel)
- PRSS55 (serine protease 55)
- RAB3A (RAB3A, member RAS oncogene family)
- RIMS1 (regulating synaptic membrane exocytosis 1)
- SOFU1 (sperm-oocyte fusion factor 1)
- SPA17 (sperm autoantigenic protein 17)
- SPACA3 (sperm acrosome associated 3)
- SPACA5 (sperm acrosome associated 5)
- SPACA6 (sperm acrosome associated 6)
- SPAM1 (sperm adhesion molecule 1)
- SPESP1 (sperm equatorial segment protein 1)
- SPPL2C (signal peptide peptidase like 2C)
- SYT6 (synaptotagmin 6)
- SYT8 (synaptotagmin 8)
- TEX101 (testis expressed 101)
- TEX46 (testis expressed 46)
- TMEM81 (transmembrane protein 81)
- TMEM95 (transmembrane protein 95)
- TNP2 (transition protein 2)
- TRIM36 (tripartite motif containing 36)
- TRPC2 (transient receptor potential cation channel subfamily C member 2)
- TRPC3 (transient receptor potential cation channel subfamily C member 3)
- TRPC6 (transient receptor potential cation channel subfamily C member 6)
- TRPC7 (transient receptor potential cation channel subfamily C member 7)
- WEE2 (WEE2 oocyte meiosis inhibiting kinase)
- ZP2 (zona pellucida glycoprotein 2)
- ZP3 (zona pellucida glycoprotein 3)
- ZP4 (zona pellucida glycoprotein 4)
- ZPBP (zona pellucida binding protein)
- ZPBP2 (zona pellucida binding protein 2)
